Organism: Xenopus tropicalis
Source: Alliance of Genome Resources disease annotations
Evidence codes: IEA electronic annotation

Associated genes (1):
- nr0b1 (nuclear receptor subfamily 0 group B member 1): implicated via orthology, IEA based on NR0B1 (Hsa)

Disease: 46,XY sex reversal 2
A 46 XY sex reversal characterized by an XY karyotype, phenotypically female genitalia and failure to develop secondary sexual characteristics at puberty including menstruation that has material basis in hemizygous duplication of the NR0B1 gene on chromosome Xp21.2.
Identifier: DOID:0111777
Synonyms: 46XY sex reversal 2, dosage-sensitive; 46,XY sex reversal, DAX1-related; dosage-sensitive sex reversal; DSS; SRXY2
Parent terms: is a X-linked monogenic disease; is a 46,XY complete gonadal dysgenesis
